microRNA: mmu-miR-292a-5p
Species: Mus musculus
Database: DIANA-TarBase v9

Targets supported by HITS-CLIP (1):
- Phf20 (PHD finger protein 20)
